SPEN (Homo sapiens): relations recorded in curated interaction databases

SPEN interacts with ABT1 (BioGRID) [PMID 33961781]; ANKRD36B (BioGRID) [PMID 33961781]; ARL16 (BioGRID) [PMID 35844135]; ASF1A (BioGRID) [PMID 34079125]; ATXN1 (IntAct/BioGRID/HPRD) [PMID 16713569]; BAG2 (BioGRID) [PMID 33961781]; BAG4 (BioGRID) [PMID 33961781]; BCL6 (IntAct) [PMID 16147992]; BCLAF1 (IntAct/BioGRID) [PMID 26496610]; BIRC3 (BioGRID) [PMID 30948266]; BMI1 (BioGRID) [PMID 24457600]; BPGM (BioGRID) [PMID 22939629]; CAMKV (IntAct/BioGRID) [PMID 28514442, 33961781]; CBX3 (BioGRID) [PMID 34079125]; CCNC (IntAct/BioGRID) [PMID 26186194, 28514442, 33961781]; CCT8L2 (BioGRID) [PMID 33961781]; CDC5L (IntAct) [PMID 20467437]; CDK7 (BioGRID) [PMID 36042349]; CFTR (IntAct) [PMID 36012204]; CHD4 (BioGRID) [PMID 28977666, 32744500]; CLK1 (BioGRID) [PMID 26167880]; CRK (IntAct/BioGRID) [PMID 17474147, 35044719]; CT45A5 (BioGRID) [PMID 33961781]; CTBP1 (BioGRID) [PMID 16287852]; CUL7 (BioGRID) [PMID 24711643].
SPEN interacts with DAXX (IntAct/BioGRID) [PMID 24981860, 33961781]; DCAF4 (BioGRID) [PMID 37689310]; DHX8 (BioGRID) [PMID 34079125]; DLX5 (HPRD) [PMID 10451362]; DPPA4 (BioGRID) [PMID 26687479]; DYNLT1 (BioGRID) [PMID 26638075]; EED (BioGRID) [PMID 24457600]; EGFR (BioGRID) [PMID 28065597]; ESR1 (IntAct/BioGRID) [PMID 31527615]; EZH2 (BioGRID) [PMID 27634302]; FERMT3 (IntAct/BioGRID) [PMID 26496610]; FHIP1B (IntAct) [PMID 34882091]; FHL2 (BioGRID) [PMID 33961781]; GRB2 (IntAct) [PMID 17474147]; GUSBP5 (BioGRID) [PMID 33961781]; H2BC10 (BioGRID) [PMID 34079125]; H2BC4 (BioGRID) [PMID 34079125]; H2BC6 (BioGRID) [PMID 34079125]; H2BC7 (BioGRID) [PMID 34079125]; H2BC8 (BioGRID) [PMID 34079125]; H3-3A (BioGRID) [PMID 36089195]; H3-3B (BioGRID) [PMID 36089195]; H3C1 (BioGRID) [PMID 34079125, 36089195]; H3C10 (BioGRID) [PMID 34079125, 36089195]; H3C11 (BioGRID) [PMID 34079125, 36089195].
SPEN interacts with H3C12 (BioGRID) [PMID 34079125, 36089195]; H3C2 (BioGRID) [PMID 34079125, 36089195]; H3C3 (BioGRID) [PMID 34079125, 36089195]; H3C4 (BioGRID) [PMID 34079125, 36089195]; H3C6 (BioGRID) [PMID 34079125, 36089195]; H3C7 (BioGRID) [PMID 34079125, 36089195]; H3C8 (BioGRID) [PMID 34079125, 36089195]; H4C1 (BioGRID) [PMID 30804502]; H4C11 (BioGRID) [PMID 30804502]; H4C12 (BioGRID) [PMID 30804502]; H4C13 (BioGRID) [PMID 30804502]; H4C14 (BioGRID) [PMID 30804502]; H4C15 (BioGRID) [PMID 30804502]; H4C16 (BioGRID) [PMID 30804502]; H4C2 (BioGRID) [PMID 30804502]; H4C3 (BioGRID) [PMID 30804502]; H4C4 (BioGRID) [PMID 30804502]; H4C5 (BioGRID) [PMID 30804502]; H4C6 (BioGRID) [PMID 30804502]; H4C8 (BioGRID) [PMID 30804502]; H4C9 (BioGRID) [PMID 30804502]; HDAC1 (BioGRID/HPRD) [PMID 11331609]; HDAC2 (HPRD) [PMID 11331609]; HDGF (BioGRID) [PMID 35831314]; HIF1AN (BioGRID) [PMID 26972000].
SPEN interacts with HMGA1 (IntAct/BioGRID) [PMID 30021884]; HNF4A (IntAct/BioGRID) [PMID 35140242]; HSPA1A (BioGRID) [PMID 33961781]; HSPA1B (BioGRID) [PMID 33961781]; HSPA2 (BioGRID) [PMID 33961781]; HSPA7 (BioGRID) [PMID 33961781]; HSPA8 (BioGRID) [PMID 33961781]; IRF2BP2 (BioGRID) [PMID 26593974]; ITCH (IntAct) [PMID 37219487]; KCNE3 (BioGRID) [PMID 33961781]; KDR (IntAct/BioGRID) [PMID 35384245]; KLF8 (IntAct/BioGRID) [PMID 35140242]; MBD3 (HPRD) [PMID 11331609]; MED23 (IntAct/BioGRID) [PMID 25281560]; MIER1 (BioGRID) [PMID 35831314]; MKI67 (IntAct/BioGRID) [PMID 26949251]; MSX2 (HPRD) [PMID 10451362]; MTA2 (HPRD) [PMID 11331609]; MYC (BioGRID) [PMID 30415952]; NCBP2 (BioGRID) [PMID 29395067]; NCK1 (IntAct) [PMID 17474147]; NCOR1 (BioGRID/HPRD) [PMID 11331609, 12897056, 35831314]; NCOR2 (BIND/IntAct/DIP/BioGRID/HPRD) [PMID 11331609, 15604093, 24268649, 35831314]; NFIX (IntAct/BioGRID) [PMID 35140242]; NFKBIL1 (BioGRID) [PMID 33961781].
SPEN interacts with NLE1 (BioGRID) [PMID 37689310]; NOTCH2 (BioGRID) [PMID 22939629]; NR3C1 (BioGRID) [PMID 28611094, 31182584]; NUP43 (BioGRID) [PMID 37689310]; NUP50 (BioGRID) [PMID 34079125]; NUP54 (BioGRID) [PMID 22939629]; OBSL1 (BioGRID) [PMID 24711643]; PAK1 (BIND) [PMID 15824732]; PCBP3 (BioGRID) [PMID 22939629]; PIK3R1 (IntAct) [PMID 17474147]; PIP4K2A (IntAct/BioGRID) [PMID 28514442, 33961781]; PIR (BioGRID) [PMID 22939629]; PLCD3 (BioGRID) [PMID 33961781]; PLCG1 (IntAct) [PMID 17474147]; PPARD (BioGRID/HPRD) [PMID 11867749]; PRC1 (BioGRID) [PMID 31586073]; PRDX3 (BioGRID) [PMID 22939629]; PYHIN1 (BioGRID) [PMID 28077445]; RAD18 (BioGRID) [PMID 31076518]; RARA (HPRD) [PMID 11331609]; RBBP4 (HPRD) [PMID 11331609]; RBBP5 (BioGRID) [PMID 37689310]; RBBP7 (BioGRID) [PMID 37689310]; RBBP8 (BioGRID) [PMID 16287852]; RBPJ (IntAct/BioGRID/HPRD) [PMID 12374742, 12594956, 18332109, 21102556, 25609649, 26186194 and 4 more].
SPEN interacts with RCOR1 (BioGRID) [PMID 35831314]; RHOBTB1 (BioGRID) [PMID 31871319]; RIDA (BioGRID) [PMID 21988832]; RNF40 (BioGRID) [PMID 35271311]; RPL10A (IntAct/BioGRID) [PMID 30021884]; RRP1B (IntAct) [PMID 20926688]; RUNX1 (BioGRID) [PMID 18332109]; RUNX1T1 (BioGRID) [PMID 18332109]; SCYL2 (BioGRID) [PMID 22939629]; SERTAD1 (BioGRID) [PMID 21988832]; SIRT7 (BioGRID) [PMID 22586326]; SNRNP40 (BioGRID) [PMID 37689310]; SOX2 (IntAct/BioGRID) [PMID 23667531, 28794006]; SOX9 (HPRD) [PMID 11331609]; SP1 (BioGRID) [PMID 35831314]; SRA1 (BioGRID) [PMID 11331609]; SRPK2 (BioGRID) [PMID 26167880]; SRSF6 (BioGRID) [PMID 33961781]; STAU1 (BioGRID) [PMID 36232890]; SULF2 (BioGRID) [PMID 33961781]; SUPT5H (BioGRID) [PMID 29395067]; TBL1XR1 (BioGRID) [PMID 35831314]; TBXT (IntAct/BioGRID) [PMID 35140242]; TCTE1 (IntAct) [PMID 26638075]; TERF2IP (BioGRID) [PMID 34079125].
SPEN interacts with TIPARP (BioGRID) [PMID 35439318]; TLE3 (BioGRID) [PMID 37689310]; TOP3B (BioGRID) [PMID 35748872]; TRIM37 (BioGRID) [PMID 32908313]; TRIML2 (IntAct/BioGRID) [PMID 28514442, 33961781]; TTN (BioGRID) [PMID 22939629]; UBE2E2 (BioGRID) [PMID 16583136]; UBE2L6 (BioGRID/HPRD) [PMID 16583136]; USP37 (BioGRID) [PMID 26299517]; VIRMA (BioGRID) [PMID 29507755]; WRAP73 (IntAct/BioGRID) [PMID 26186194, 28514442, 33961781]; XRCC6 (BioGRID) [PMID 30585729]; ZC3H18 (BioGRID) [PMID 29298432, 33961781].
SPEN is in a complex with ACIN1 (CORUM) [PMID 12226669]; ALYREF (CORUM) [PMID 12226669]; AQR (CORUM) [PMID 12226669]; BCAS2 (CORUM) [PMID 12226669]; BUD13 (CORUM) [PMID 12226669]; BUD31 (CORUM) [PMID 12226669]; CACTIN (CORUM) [PMID 12226669]; CD2BP2 (CORUM) [PMID 12226669]; CDC40 (CORUM) [PMID 12226669]; CDC5L (CORUM) [PMID 12226669]; CDK12 (CORUM) [PMID 12226669]; CFAP20 (CORUM) [PMID 12226669]; CIRBP (CORUM) [PMID 12226669]; CPSF6 (CORUM) [PMID 12226669]; CRNKL1 (CORUM) [PMID 12226669]; CTBP1 (CORUM) [PMID 16287852]; CTBP2 (CORUM) [PMID 16287852]; CTNNBL1 (CORUM) [PMID 12226669]; CWC15 (CORUM) [PMID 12226669]; CWC22 (CORUM) [PMID 12226669]; DDX17 (CORUM) [PMID 12226669]; DDX23 (CORUM) [PMID 12226669]; DDX39B (CORUM) [PMID 12226669]; DDX3X (CORUM) [PMID 12226669]; DDX41 (CORUM) [PMID 12226669].
SPEN is in a complex with DDX46 (CORUM) [PMID 12226669]; DDX5 (CORUM) [PMID 12226669]; DHX15 (CORUM) [PMID 12226669]; DHX16 (CORUM) [PMID 12226669]; DHX38 (CORUM) [PMID 12226669]; DHX8 (CORUM) [PMID 12226669]; DHX9 (CORUM) [PMID 12226669]; DNAJC8 (CORUM) [PMID 12226669]; EFTUD2 (CORUM) [PMID 12226669]; EIF4A3 (CORUM) [PMID 12226669]; ESS2 (CORUM) [PMID 12226669]; HTATSF1 (CORUM) [PMID 12226669]; IGF2BP3 (CORUM) [PMID 12226669]; IK (CORUM) [PMID 12226669]; ISY1 (CORUM) [PMID 12226669]; LSM2 (CORUM) [PMID 12226669]; LSM3 (CORUM) [PMID 12226669]; LSM4 (CORUM) [PMID 12226669]; LSM6 (CORUM) [PMID 12226669]; LSM7 (CORUM) [PMID 12226669]; LUC7L3 (CORUM) [PMID 12226669]; MAGOH (CORUM) [PMID 12226669]; MFAP1 (CORUM) [PMID 12226669]; MOV10 (CORUM) [PMID 12226669]; MTREX (CORUM) [PMID 12226669].
SPEN is in a complex with NCBP1 (CORUM) [PMID 12226669]; NCBP2 (CORUM) [PMID 12226669]; NUDT21 (CORUM) [PMID 12226669]; PABPC1 (CORUM) [PMID 12226669]; PAXBP1 (CORUM) [PMID 12226669]; PLRG1 (CORUM) [PMID 12226669]; PPIE (CORUM) [PMID 12226669]; PPIH (CORUM) [PMID 12226669]; PPIL1 (CORUM) [PMID 12226669]; PPIL2 (CORUM) [PMID 12226669]; PPIL3 (CORUM) [PMID 12226669]; PPM1G (CORUM) [PMID 12226669]; PPWD1 (CORUM) [PMID 12226669]; PRP4K (CORUM) [PMID 12226669]; PRPF18 (CORUM) [PMID 12226669]; PRPF19 (CORUM) [PMID 12226669]; PRPF3 (CORUM) [PMID 12226669]; PRPF31 (CORUM) [PMID 12226669]; PRPF4 (CORUM) [PMID 12226669]; PRPF40A (CORUM) [PMID 12226669]; PRPF6 (CORUM) [PMID 12226669]; PRPF8 (CORUM) [PMID 12226669]; PUF60 (CORUM) [PMID 12226669]; RBBP8 (CORUM) [PMID 16287852]; RBM15 (CORUM) [PMID 12226669].
SPEN is in a complex with RBM17 (CORUM) [PMID 12226669]; RBM22 (CORUM) [PMID 12226669]; RBM25 (CORUM) [PMID 12226669]; RBM39 (CORUM) [PMID 12226669]; RBM8A (CORUM) [PMID 12226669]; RBPJ (CORUM) [PMID 12374742, 16287852]; RNPS1 (CORUM) [PMID 12226669]; SART1 (CORUM) [PMID 12226669]; SF1 (CORUM) [PMID 12226669]; SF3A1 (CORUM) [PMID 12226669]; SF3A2 (CORUM) [PMID 12226669]; SF3A3 (CORUM) [PMID 12226669]; SF3B1 (CORUM) [PMID 12226669]; SF3B2 (CORUM) [PMID 12226669]; SF3B3 (CORUM) [PMID 12226669]; SF3B4 (CORUM) [PMID 12226669]; SF3B6 (CORUM) [PMID 12226669]; SLU7 (CORUM) [PMID 12226669]; SMNDC1 (CORUM) [PMID 12226669]; SMU1 (CORUM) [PMID 12226669]; SNRNP200 (CORUM) [PMID 12226669]; SNRNP27 (CORUM) [PMID 12226669]; SNRNP40 (CORUM) [PMID 12226669]; SNRNP70 (CORUM) [PMID 12226669]; SNRPA (CORUM) [PMID 12226669].
SPEN is in a complex with SNRPA1 (CORUM) [PMID 12226669]; SNRPB (CORUM) [PMID 12226669]; SNRPB2 (CORUM) [PMID 12226669]; SNRPC (CORUM) [PMID 12226669]; SNRPD1 (CORUM) [PMID 12226669]; SNRPD2 (CORUM) [PMID 12226669]; SNRPD3 (CORUM) [PMID 12226669]; SNRPE (CORUM) [PMID 12226669]; SNRPF (CORUM) [PMID 12226669]; SNRPG (CORUM) [PMID 12226669]; SNU13 (CORUM) [PMID 12226669]; SNW1 (CORUM) [PMID 12226669]; SRRM1 (CORUM) [PMID 12226669]; SRRM2 (CORUM) [PMID 12226669]; SRRT (CORUM) [PMID 12226669]; SRSF1 (CORUM) [PMID 12226669]; SRSF11 (CORUM) [PMID 12226669]; SRSF2 (CORUM) [PMID 12226669]; SRSF3 (CORUM) [PMID 12226669]; SRSF4 (CORUM) [PMID 12226669]; SRSF5 (CORUM) [PMID 12226669]; SRSF6 (CORUM) [PMID 12226669]; SRSF7 (CORUM) [PMID 12226669]; SRSF9 (CORUM) [PMID 12226669]; SYF2 (CORUM) [PMID 12226669].
SPEN is in a complex with TCERG1 (CORUM) [PMID 12226669]; TFIP11 (CORUM) [PMID 12226669]; THOC1 (CORUM) [PMID 12226669]; THOC2 (CORUM) [PMID 12226669]; THOC3 (CORUM) [PMID 12226669]; THOC5 (CORUM) [PMID 12226669]; THOC6 (CORUM) [PMID 12226669]; THOC7 (CORUM) [PMID 12226669]; TRA2B (CORUM) [PMID 12226669]; TRIR (CORUM) [PMID 12226669]; TXNL4A (CORUM) [PMID 12226669]; U2AF1 (CORUM) [PMID 12226669]; U2AF2 (CORUM) [PMID 12226669]; U2SURP (CORUM) [PMID 12226669]; USP39 (CORUM) [PMID 12226669]; VIRMA (CORUM) [PMID 12226669]; WBP11 (CORUM) [PMID 12226669]; WTAP (CORUM) [PMID 12226669]; XAB2 (CORUM) [PMID 12226669]; ZNF207 (CORUM) [PMID 12226669].